MEF2A (Homo sapiens): relations recorded in MSigDB transcription factor motif sets

MEF2A controls expression of AAK1; ABLIM1; ACMSD; ACTA1; ACTC1; ACTN3; ACVR2A; ADAM11; ADAM23; ADAMTS12; ADAMTS14; ADAMTSL1; ADCY2; ADCYAP1; ADGRB3; ADGRD1; ADHFE1; AFF4; AGTPBP1; AHNAK; AICDA; AK8; AKAP1; AKAP10; AKIRIN1.
MEF2A controls expression of AKIRIN2; ALDOA; ALPK2; AMD1; AMER1; AMMECR1; AMPD1; ANAPC10; ANGPT2; ANGPT4; ANGPTL7; ANKMY2; ANKRD23; ANKRD28; ANKS1B; ANO1; ANP32CP; ANP32D; AOC2; AQP1; AQP7; ARAP2; ARHGAP26; ARHGAP32; ARHGAP36.
MEF2A controls expression of ARHGEF15; ARHGEF37; ARHGEF38; ARK2N; ARL6IP5; ARMCX4; ARMCX6; ARPC5; ARPC5L; ARR3; ARRDC3; ART3; ART5; ASB11; ASB15; ASB16; ASB2; ASB4; ASB7; ASPH; ATF3; ATL2; ATOH1; ATOH7; ATP1B2.
MEF2A controls expression of ATP2A3; ATP2B4; ATP2C1; ATP5ME; ATP6V1A; ATXN1; B3GLCT; B3GNT5; BAMBI; BANP; BARX2; BCL11A; BCL2L11; BCL6; BCL9L; BDNF; BEST3; BEX2; BHLHE40; BIRC8; BMAL1; BMP7; BMPR2; BNC2; BNIP3.
MEF2A controls expression of BOLL; BRAF; BZW2; C10orf71; C1orf21; C1orf43; C2CD2L; CA7; CACNA2D3; CACNB1; CAPN3; CARMIL1; CARNMT1; CARTPT; CASK; CASQ1; CASQ2; CAST; CASZ1; CAT; CAV3; CBLN4; CCDC14; CCDC140; CCDC91.
MEF2A controls expression of CCN2; CCND1; CCP110; CD180; CD24; CD34; CD36; CDC27; CDC42EP2; CDC42EP3; CDH19; CDK2AP1; CDKL5; CDKN1A; CDKN2A; CEBPB; CELA3A; CELF4; CFAP54; CFL2; CHD2; CHN1; CHN2; CIAO1; CITED4.
MEF2A controls expression of CKB; CKM; CKMT2; CLASP1; CLCN1; CLDN12; CLDN14; CLDN23; CLEC1B; CLIC5; CLRN1; CNBP; CNMD; CNST; CNTF; CNTLN; CNTN1; CNTN2; CNTNAP4; COG6; COL10A1; COL13A1; COL1A1; COL1A2; COL8A1.
MEF2A controls expression of COPS3; CORO6; COX6A2; CPA2; CPEB4; CPNE7; CPT1B; CRACDL; CREB1; CREB5; CRTAP; CRYAB; CSDE1; CSNK1A1L; CSRNP3; CSRP3; CTHRC1; CTNNA1; CTNND1; CTNND2; CTR9; CTSA; CTSK; CUL3; CUX1.
MEF2A controls expression of CXCL1; CYLC2; CYP26B1; CYP2E1; DACT1; DBH; DBNDD2; DCAF17; DCSTAMP; DENND2C; DEPP1; DES; DGKB; DGKI; DIP2B; DIRAS1; DKK2; DKK4; DLC1; DLG2; DLGAP4; DLL4; DLX5; DMD; DMP1.
MEF2A controls expression of DMPK; DNAJA4; DNAJB2; DNAJC3; DOCK8; DOCK8-AS1; DPY19L2P2; DPYSL3; DRD3; DSG1; DSPP; DST; DTNA; DTNB; DUSP10; DYNC1I1; DYRK2; DZIP1L; E2F3; EBF1; EDEM1; EDN1; EEF1A2; EFHD1; EGR2.
MEF2A controls expression of EHD1; EIF5A; ELAVL4; ELF4; ELMO1; ELMO2; ELMO3; EMB; EML4; ENO3; ENPP1; ENPP2; EPC2; EPHA3; EPHA7; EPHX4; EPN1; EPN2; ERG; ERLIN1; ERO1B; ESAM; ESR1; ESRRB; ESRRG.
MEF2A controls expression of ETS1; ETV1; EXTL1; EYA1; F13A1; FABP4; FAM107B; FAM110D; FAP; FBXO11; FBXO40; FBXW11; FEZF2; FGB; FGF10; FGF12; FGF13; FGF4; FGF6; FGFBP2; FILIP1; FLRT3; FNBP1; FOS; FOSB.
MEF2A controls expression of FOXJ3; FOXP1; FOXP2; FRMD4A; FRMD5; FST; FXR1; FXYD1; GABRA1; GABRR2; GADD45B; GAL3ST3; GARIN6; GARRE1; GATA4; GBX2; GCAT; GCG; GCK; GDPD3; GET4; GIT1; GLG1; GNAO1; GNAS.
MEF2A controls expression of GNB4; GNG11; GOLT1A; GOLT1B; GP9; GPBP1L1; GPC4; GPCPD1; GPER1; GPLD1; GPM6B; GPR153; GPR157; GPR158; GPR174; GPR27; GPR34; GPR52; GPRASP3; GRB14; GRIA3; GRIK1; GRIK2; GRIN2B; GRIN2D.
MEF2A controls expression of GRK7; GRM8; GSC; GTF3C3; GYG1; H1-1; H1-2; H2AC1; H2BC1; H3C1; H4C1; HAO1; HAPLN1; HAS2; HBEGF; HBP1; HCFC1R1; HDAC4; HDAC7; HDAC9; HES1; HEXIM1; HIBADH; HIPK1; HIPK3.
MEF2A controls expression of HJV; HLX; HMBOX1; HMGN2P46; HNF4G; HNRNPA0; HNRNPL; HOXA10; HOXA2; HOXA3; HOXA4; HOXA5; HOXA9; HOXB4; HOXB5; HOXB6; HOXB7; HOXC4; HOXD4; HPGD; HRC; HRK; HS3ST1; HS3ST5; HS6ST2.
MEF2A controls expression of HSD11B1; HSF2; HSPB1; HSPB2; HSPB3; IAPP; ID2; IFNB1; IGF1; IGFBP1; IGSF21; IGSF9B; IKZF2; IL10; IL1RAPL1; IL22; IL4; IL6R; INO80D; INPP4A; INPPL1; INTS9; IP6K2; IPO13; IPO4.
MEF2A controls expression of IRAK1; IRS1; ITGA10; ITGA7; ITGB3BP; ITGBL1; ITSN1; JADE1; JAZF1; JCHAIN; JMJD1C; JOSD2; JPH2; JSRP1; JUN; JUNB; KAT6B; KCNA3; KCNA7; KCND3; KCNG3; KCNIP2; KCNJ1; KCNJ11; KCNJ2.
MEF2A controls expression of KCNJ9; KCNMB4; KCNN1; KCNN3; KCNQ5; KIF13A; KLF12; KLF14; KLF15; KLF3; KLF3-AS1; KLF5; KLHDC8B; KLHL40; KLHL41; KMT2E; KPNA3; KRT222; KRT77; KRTAP13-1; KRTAP4-5; KTN1; KY; KYNU; LAMA2.
MEF2A controls expression of LAMB2; LAT2; LCP1; LEAP2; LGALSL; LGI1; LHX4; LIF; LIFR; LINC00303; LINC00310; LINC00472; LINC00474; LINC00670; LINC01555; LINC03122; LIX1; LMCD1; LMNA; LMO3; LOX; LOXL4; LPAR4; LRCH2; LRP2BP.
MEF2A controls expression of LRP5; LRRC20; LRRC39; LRRC4; LRRC8C; LRRTM1; LRRTM4; LRTM1; LSM14B; LSMEM2; LUC7L; LYN; LYPD1; LZTS2; MAB21L1; MAB21L2; MACO1; MAFA; MAL2; MAML1; MAML3; MAP1A; MAP2K5; MAP4K5; MARCHF3.
MEF2A controls expression of MARK1; MAT2A; MAX; MB; MBD3L1; MBIP; MBNL2; MCF2; MCU; MED13; MED24; MEF2C; MEOX2; METTL8; MGAT3; MGLL; MGST3; MIA2; MID1IP1; MID2; MIEF2; MINDY2; MITF; MLF1; MLLT3.
MEF2A controls expression of MLLT6; MMP14; MORC1; MORC4; MPG; MPP7; MRPS18B; MRPS23; MSL2; MSL3; MTMR12; MUSK; MXI1; MYBPC2; MYF6; MYH10; MYH2; MYH3; MYH4; MYH6; MYH8; MYL1; MYL11; MYL2; MYL3.
MEF2A controls expression of MYL5; MYO9A; MYOCD; MYOG; MYOM2; MYOZ1; MYOZ2; NAA30; NAA50; NAB2; NAT8L; NBEA; NCAM1; NCAN; NCOR1; NDEL1; NDP; NDRG2; NDRG3; NDST2; NEB; NEDD4; NEIL3; NEK2; NEURL2.
MEF2A controls expression of NEXN-AS1; NFAT5; NFATC1; NFIA; NFIB; NFIL3; NFIX; NLK; NME5; NNT; NOG; NOL4; NPTXR; NR0B2; NR2F1; NR4A1; NR6A1; NRDE2; NREP; NRIP1; NRP2; NRXN3; NT5C1A; NTNG2; NTS.
MEF2A controls expression of OBSCN; OFCC1; OMD; OMG; OPCML; OPN3; ORC4; OTUD7B; P4HA1; PABPC4; PACS1; PACSIN3; PAK6; PALLD; PANK1; PARP1; PATE1; PATZ1; PAX3; PBX3; PCBP2; PCDH11X; PCDH11Y; PCDH9; PCDHA6.
MEF2A controls expression of PCDHB1; PCDHGA1; PCNX1; PCSK1; PDCD4; PDE6D; PDGFA; PDGFRA; PDLIM1; PDLIM5; PDZRN4; PER1; PEX5; PGAM2; PGAP1; PGBD3; PHEX; PHF20L1; PHF3; PHKA2; PHOSPHO1; PHOX2B; PI15; PIK3R3; PIP4K2B.
MEF2A controls expression of PITX2; PLAAT1; PLAGL1; PLAGL2; PLCD4; PLEKHA6; PLEKHH3; PLPP7; PLSCR4; PMEPA1; PNMA1; POFUT1; POLR2C; POU3F4; POU4F1; POU4F2; PPARA; PPARGC1A; PPFIA2; PPM1A; PPM1B; PPM1E; PPM1L; PPOX; PPP1R10.
MEF2A controls expression of PPP1R16B; PPP1R3A; PPP1R3D; PPP2R2A; PPP2R3A; PPTC7; PRDM1; PRDX5; PRELID3A; PRKAA2; PRKAG1; PRKAR2B; PRMT3; PRMT8; PROKR2; PRRX1; PRUNE1; PRX; PSMA8; PTCH1; PTCHD4; PTGR3; PTPN1; PTPN21; PTPN22.
MEF2A controls expression of PTPRO; PURA; PVALB; PWWP3B; PYY; PYY2; RAB20; RAB21; RAB2A; RAB33A; RAG2; RALY; RAP2B; RAP2C; RARA; RASAL2; RASGEF1B; RASGRF1; RASGRP2; RASGRP3; RBFOX1; RBMS3; RCOR1; RECQL; REEP1.
MEF2A controls expression of RESF1; RETREG1; RFX3; RFX4; RGL1; RGS1; RGS3; RGS9BP; RHBDL3; RHOBTB1; RHOBTB3; RHOQ; RIMS2; RIPOR1; RNF145; RNF146; RNF148; RNF17; RNF207; RNF43; ROGDI; RPA3; RPH3A; RPP21; RRAD.
MEF2A controls expression of RRS1; RTBDN; RTL3; RTL9; RTN4RL1; RWDD3; S100A4; S100PBP; S1PR1; SALL1; SALL3; SATB2; SBF2; SCAI; SCG3; SCML1; SCN4B; SCOC; SCUBE3; SDHC; SEMA4D; SEMA6A; SERPINB10; SERPINB7; SESTD1.
MEF2A controls expression of SGCB; SGCD; SGCG; SH2D1A; SH3GLB2; SH3TC2; SHANK1; SHH; SHOX2; SI; SIK2; SIK3; SIPA1; SIPA1L1; SIRPA; SIX3; SIX6; SLAMF1; SLC12A1; SLC12A5; SLC12A8; SLC14A1; SLC16A13; SLC25A4; SLC26A6.
MEF2A controls expression of SLC26A9; SLC29A2; SLC2A4; SLC30A1; SLC30A4; SLC32A1; SLC35C2; SLC39A13; SLC44A1; SLC44A5; SLC7A1; SLC7A8; SLC8A3; SLC9A5; SLCO2A1; SLCO3A1; SLCO5A1; SLITRK1; SLITRK4; SLMAP; SLN; SMAD3; SMARCA2; SMARCAL1; SMIM8.
MEF2A controls expression of SMPX; SMYD1; SNAP25; SNCAIP; SNX7; SOBP; SOX1; SOX2; SOX4; SOX5; SOX9; SP3; SP4; SP7; SPACA9; SPATA6L; SPC25; SPIB; SPTB; SREK1; SSH3; SSPN; SSRP1; ST6GALNAC5; STAC.
MEF2A controls expression of STAC3; STAG2; STARD6; STAU1; STBD1; STC1; STK26; STOML2; STRADB; SUPT4H1; SYNE1; SYNPO2L; SYT4; SYTL2; TACSTD2; TAF5L; TBC1D32; TBR1; TCEA3; TCEAL7; TCEAL9; TCF4; TEF; TFAP2A; TFB1M.
MEF2A controls expression of TFB2M; TGFB3; THBS2; THOC6; TIMP2; TLCD5; TLE4; TLK1; TLK2; TLL1; TLR7; TM4SF20; TMEM108; TMEM117; TMEM127; TMEM182; TMEM255A; TMEM38A; TMEM60; TMEM67; TMEM71; TMEM72; TMOD4; TMPRSS11F; TMSB10.
MEF2A controls expression of TNFRSF17; TNFSF13; TNNC1; TNNC2; TNNI1; TNNI2; TNNI3; TNNI3K; TNNT1; TNNT2; TOB2; TOP1; TP63; TPBG; TPM2; TPM3; TPP2; TRAK2; TRDN; TRHR; TRIB2; TRIM14; TRIM33; TRIM55; TRIM63.
MEF2A controls expression of TRIM8; TRIP10; TRMT10A; TRMT112; TRPM4; TRPS1; TSC22D1; TSPAN13; TSPAN14; TSPEAR; TSSK1B; TSSK2; TSSK3; TTC17; TTN; TTYH2; TUBA4A; TUBA4B; TWIST1; TYRO3; UBALD2; UBE2D1; UBXN10; UCN2; UNC45B.
MEF2A controls expression of UNC50; USP13; USP2; USP25; USP28; USP47; UTS2B; VAMP3; VANGL1; VEZF1; VPS45; VSIG1; VXN; WAC; WBP4; WFDC1; WIPI1; WSB2; WT1-AS; XIRP1; XK; YARS1; YJEFN3; YWHAG; ZBTB18.
MEF2A controls expression of ZBTB37; ZC3H10; ZC3H11A; ZDHHC22; ZDHHC5; ZFAND5; ZFHX3; ZFPM2; ZHX2; ZIC4; ZIC5; ZMYM2; ZNF143; ZNF281; ZNF35; ZNF362; ZNF385B; ZNFX1; ZRSR2; ZSCAN20.
MEF2A has its expression controlled by HNF1A; MECOM; NF1.